# Intravenous leiomyomatosis

Organism: Homo sapiens
Source: Enrichr library Rare Diseases AutoRIF ARCHS4 Predictions
Set type: genes associated with a disease
Resource: https://amp.pharm.mssm.edu/geneshot/

Genes (200):
ABCC1, ABCD1, ABL1, ACIN1, ACTN1, ACTN4, AKT1, AKT1S1, ANAPC2, ANKRD52, ANO6, AP1B1, AP3D1, APH1A, ARHGEF11, ATXN2L, ATXN7L3, BAG6, BLTP2, BSG, CALR, CAPNS1, CARM1, CCAR2, CCDC71,
CDC42BPB, CENPB, CERS2, CHERP, CHMP4B, CHPF2, CLCN7, CLPTM1, CLUH, CMTR1, CNOT1, CNOT12, CNOT3, CRTAP, CTNNA1, CYFIP1, DAG1, DCAF15, DDB1, DHX37, DHX38, DLST, DNM2, DVL3, EEF2,
EIF3B, EIF4G1, EIF4H, ERF, ERGIC1, FAM120A, FBXL19, FLII, FLNA, FURIN, GAA, GALNT2, GANAB, GATAD2A, GBF1, GCN1, GNB2, GPR107, GRINA, GTF3C1, HCFC1, HDGF, HDLBP, HIRA, HMGXB3,
HNRNPL, HNRNPUL1, HTT, HUWE1, HYOU1, ILRUN, INCENP, INF2, INPPL1, INTS1, IRAK1, ISY1-RAB43, ITGB5, KDM5C, KHSRP, KIF1C, KLF16, LAMC1, LAMP1, LARP1, LASP1, LMNA, LMNB2, LONP1, LRRC59,
MAPKAP1, MAPKAPK2, MFN2, MGAT1, MGAT4B, MLEC, MOGS, MYBBP1A, MYH9, MYO1C, MYO9B, NACC1, NAGLU, NCOR2, NDST1, NECTIN2, NELFB, NFE2L1, NIBAN2, NOMO1, NOP9, NPLOC4, NUCB1, NUMA1, OGDH,
OGFR, P4HB, PACSIN2, PCNX3, PES1, PHRF1, PIEZO1, PKM, PLCB3, PLEKHM2, PLXNB2, PLXND1, POM121, PPIF, PPP6R1, PRKACA, PRKCSH, PRPF19, PRPF8, PRRC2A, PSMD3, PTBP1, PTPA, PTPN23, RAB35,
RAB5C, RAD23B, RAPGEF1, REXO1, RPTOR, RRBP1, SART1, SCAF1, SDF4, SEC16A, SEC61A1, SENP3, SEPTIN9, SLC12A4, SLC39A7, SLC4A2, SMG5, SND1, SNX33, SRCAP, STRN4, SUPT6H, SURF4, SZRD1, TAOK2,
TBC1D9B, TLN1, TM9SF4, TMEM63B, TNS3, TPD52L2, TPM4, TRAF7, TRIM28, TRIP10, TRRAP, U2AF2, UBE2Z, UBR4, UBTF, UPF1, USP19, USP5, VARS1, VCP, WDR1, XAB2, ZC3H7B, ZDHHC5, ZNF865
